Gene list: stress-activated protein kinase signaling cascade
Species: Homo sapiens
Database: Harmonizome dataset GO Biological Process Annotations
Description: A series of molecular signals in which a stress-activated protein kinase (SAPK) cascade relays one or more of the signals. (Gene Ontology, GO_0031098)
Link: http://amigo.geneontology.org/amigo/term/GO:0031098
Set type: biological process
Association: gene-biological process associations from curated gene annotations
Measurement: association by literature curation

Genes (86):
- MAP3K13 (mitogen-activated protein kinase kinase kinase 13)
- CDC42EP5 (CDC42 effector protein 5)
- RPS6KA5 (ribosomal protein S6 kinase A5)
- MAP2K2 (mitogen-activated protein kinase kinase 2)
- MAPK8 (mitogen-activated protein kinase 8)
- AGT (angiotensinogen)
- MAP3K11 (mitogen-activated protein kinase kinase kinase 11)
- RPS6KA3 (ribosomal protein S6 kinase A3)
- CCM2 (CCM2 scaffold protein)
- MAP2K1 (mitogen-activated protein kinase kinase 1)
- GPS1 (G protein pathway suppressor 1)
- MAPK9 (mitogen-activated protein kinase 9)
- MAP3K10 (mitogen-activated protein kinase kinase kinase 10)
- JUN (Jun proto-oncogene, AP-1 transcription factor subunit)
- RPS6KA1 (ribosomal protein S6 kinase A1)
- PPP2R5D (protein phosphatase 2 regulatory subunit B'delta)
- GFRAL (GDNF family receptor alpha like)
- DUSP19 (dual specificity phosphatase 19)
- SH2D3A (SH2 domain containing 3A)
- TAB3 (TGF-beta activated kinase 1 (MAP3K7) binding protein 3)
- CRKL (CRK like proto-oncogene, adaptor protein)
- MAPK10 (mitogen-activated protein kinase 10)
- MAPKAPK2 (MAPK activated protein kinase 2)
- MEF2C (myocyte enhancer factor 2C)
- MAP2K4 (mitogen-activated protein kinase kinase 4)
- MAP2K6 (mitogen-activated protein kinase kinase 6)
- IRAK4 (interleukin 1 receptor associated kinase 4)
- NOD2 (nucleotide binding oligomerization domain containing 2)
- RBM4 (RNA binding motif protein 4)
- UBB (ubiquitin B)
- DUSP10 (dual specificity phosphatase 10)
- MAPK8IP2 (mitogen-activated protein kinase 8 interacting protein 2)
- MAP3K7 (mitogen-activated protein kinase kinase kinase 7)
- NPHS1 (NPHS1 adhesion molecule, nephrin)
- MAPKAPK3 (MAPK activated protein kinase 3)
- DUSP9 (dual specificity phosphatase 9)
- TRIB1 (tribbles pseudokinase 1)
- CREB1 (cAMP responsive element binding protein 1)
- ARHGEF6 (Rac/Cdc42 guanine nucleotide exchange factor 6)
- TNF (tumor necrosis factor)
- STRADB (STE20 related adaptor beta)
- CRYAB (crystallin alpha B)
- IKBKG (inhibitor of nuclear factor kappa B kinase regulatory subunit gamma)
- DUSP28 (dual specificity phosphatase 28)
- TAB2 (TGF-beta activated kinase 1 (MAP3K7) binding protein 2)
- ELK1 (ETS transcription factor ELK1)
- DUSP4 (dual specificity phosphatase 4)
- ATF2 (activating transcription factor 2)
- NOD1 (nucleotide binding oligomerization domain containing 1)
- CCDC88C (coiled-coil and HOOK domain protein 88C)
- MAPK11 (mitogen-activated protein kinase 11)
- MAP4K2 (mitogen-activated protein kinase kinase kinase kinase 2)
- IRAK2 (interleukin 1 receptor associated kinase 2)
- PTGER4 (prostaglandin E receptor 4)
- MINK1 (misshapen like kinase 1)
- ROR2 (ROR family WNT receptor 2)
- RB1CC1 (RB1 inducible coiled-coil 1)
- UBC (ubiquitin C)
- GPS2 (G protein pathway suppressor 2)
- ATF1 (activating transcription factor 1)
- MAP2K7 (mitogen-activated protein kinase kinase 7)
- TAOK2 (TAO kinase 2)
- FOS (Fos proto-oncogene, AP-1 transcription factor subunit)
- MAP3K5 (mitogen-activated protein kinase kinase kinase 5)
- MEF2A (myocyte enhancer factor 2A)
- DUSP7 (dual specificity phosphatase 7)
- MAPK7 (mitogen-activated protein kinase 7)
- MAP2K3 (mitogen-activated protein kinase kinase 3)
- RPS27A (ribosomal protein S27a)
- SH2D3C (SH2 domain containing 3C)
- MAP4K3 (mitogen-activated protein kinase kinase kinase kinase 3)
- MAPK3 (mitogen-activated protein kinase 3)
- DUSP3 (dual specificity phosphatase 3)
- RPS6KA2 (ribosomal protein S6 kinase A2)
- MAPK1 (mitogen-activated protein kinase 1)
- DUSP6 (dual specificity phosphatase 6)
- IRAK1 (interleukin 1 receptor associated kinase 1)
- ADORA2B (adenosine A2b receptor)
- TNFRSF19 (TNF receptor superfamily member 19)
- TAB1 (TGF-beta activated kinase 1 (MAP3K7) binding protein 1)
- MAP3K12 (mitogen-activated protein kinase kinase kinase 12)
- CDK1 (cyclin dependent kinase 1)
- TRAF6 (TNF receptor associated factor 6)
- RIPK2 (receptor interacting serine/threonine kinase 2)
- MAPK14 (mitogen-activated protein kinase 14)
- UBA52 (ubiquitin A-52 residue ribosomal protein fusion product 1)
